Gene set: Cyclic neutropenia
Species: Homo sapiens
Database: Enrichr library DisGeNET
Set type: genes associated with a disease
Resource: https://www.disgenet.org

Genes (25):
AP3B1, AURKA, CAMP, CCND1, CD34, COIL, CORT, CSF3, CSF3R, DUOX2, ELANE, G6PC3, HTR1B, IL1R1, KRAS, LEF1, LHX4, MIR122, PAX6, POMC, PPARGC1A, SHH, TFF1, UGT1A1, WDR48
